LINC01988
Homo sapiens, Enrichr library lncHUB lncRNA Co-Expression

Set type: genes whose expression correlates most with the named gene across public RNA-seq samples
Resource: https://amp.pharm.mssm.edu/lnchub/

Genes (100):
- ARL17A (ARF like GTPase 17A)
- NPIPB6 (nuclear pore complex interacting protein family member B6)
- FES (FES proto-oncogene, tyrosine kinase)
- EBLN2 (endogenous Bornavirus like nucleoprotein 2)
- PIK3R6 (phosphoinositide-3-kinase regulatory subunit 6)
- CSF3R (colony stimulating factor 3 receptor)
- TEC (tec protein tyrosine kinase)
- GAPT (GRB2 binding adaptor protein, transmembrane)
- ADGRG5 (adhesion G protein-coupled receptor G5)
- DENND10 (DENN domain containing 10)
- SPDYE6 (speedy/RINGO cell cycle regulator family member E6)
- BAHCC1 (BAH domain and coiled-coil containing 1)
- OR2G2 (olfactory receptor family 2 subfamily G member 2)
- RGS18 (regulator of G protein signaling 18)
- FLT3 (fms related receptor tyrosine kinase 3)
- CCDC200 (coiled-coil domain containing 200)
- NUDT13 (nudix hydrolase 13)
- CREB3L3 (cAMP responsive element binding protein 3 like 3)
- TSPAN32 (tetraspanin 32)
- RASGRP4 (RAS guanyl releasing protein 4)
- LINGO3 (leucine rich repeat and Ig domain containing 3)
- GOLGA8Q (golgin A8 family member Q)
- ATG16L2 (autophagy related 16 like 2)
- CCDC62 (coiled-coil domain containing 62)
- DYTN (dystrotelin)
- TEX52 (testis expressed 52)
- PLCB2 (phospholipase C beta 2)
- GOLGA8O (golgin A8 family member O)
- P2RX1 (purinergic receptor P2X 1)
- HSH2D (hematopoietic SH2 domain containing)
- ARG1 (arginase 1)
- PDE6C (phosphodiesterase 6C)
- S100Z (S100 calcium binding protein Z)
- ATP8B4 (ATPase phospholipid transporting 8B4 (putative))
- GOLGA8H (golgin A8 family member H)
- BTBD18 (BTB domain containing 18)
- NKTR (natural killer cell triggering receptor)
- PRSS57 (serine protease 57)
- SPNS3 (SPNS lysolipid transporter 3, sphingosine-1-phosphate (putative))
- SPDYE21 (speedy/RINGO cell cycle regulator family member E21)
- PARVG (parvin gamma)
- BIN2 (bridging integrator 2)
- FAM186B (family with sequence similarity 186 member B)
- P2RY8 (P2Y receptor family member 8)
- GOLGA8M (golgin A8 family member M)
- SEC31B (SEC31 homolog B, COPII component)
- DMXL2 (Dmx like 2)
- CD33 (CD33 molecule)
- CNTRL (centriolin)
- ARL17B (ARF like GTPase 17B)
- ZNF852 (zinc finger protein 852)
- APOC2 (apolipoprotein C2)
- RSKR (ribosomal protein S6 kinase related)
- NCKAP1L (NCK associated protein 1 like)
- CAT (catalase)
- GOLGA8J (golgin A8 family member J)
- AZU1 (azurocidin 1)
- SPN (sialophorin)
- SPDYE17 (speedy/RINGO cell cycle regulator family member E17)
- MPHOSPH9 (M-phase phosphoprotein 9)
- SPDYE2B (speedy/RINGO cell cycle regulator family member E2B)
- ADGRE2 (adhesion G protein-coupled receptor E2)
- GAB3 (GRB2 associated binding protein 3)
- LBP (lipopolysaccharide binding protein)
- NUTM2G (NUT family member 2G)
- ZNF445 (zinc finger protein 445)
- IRAK3 (interleukin 1 receptor associated kinase 3)
- GOLGA8N (golgin A8 family member N)
- SPDYE3 (speedy/RINGO cell cycle regulator family member E3)
- GCSAML (germinal center associated signaling and motility like)
- C16orf54 (chromosome 16 open reading frame 54)
- NPIPB8 (nuclear pore complex interacting protein family member B8)
- RASGRP2 (RAS guanyl releasing protein 2)
- DNAH1 (dynein axonemal heavy chain 1)
- SEPTIN6 (septin 6)
- SPDYE8 (speedy/RINGO cell cycle regulator family member E8)
- NPIPB9 (nuclear pore complex interacting protein family member B9)
- TSSK4 (testis specific serine kinase 4)
- GOLGA8R (golgin A8 family member R)
- GALT (galactose-1-phosphate uridylyltransferase)
- GOLGA8K (golgin A8 family member K)
- SLC17A9 (solute carrier family 17 member 9)
- ACP4 (acid phosphatase 4)
- NFE2 (nuclear factor, erythroid 2)
- C11orf21 (chromosome 11 open reading frame 21)
- GOLGA8T (golgin A8 family member T)
- OGT (O-linked N-acetylglucosamine (GlcNAc) transferase)
- ARRDC5 (arrestin domain containing 5)
- SLC22A7 (solute carrier family 22 member 7)
- RAB44 (RAB44, member RAS oncogene family)
- ADGRG3 (adhesion G protein-coupled receptor G3)
- TXK (TXK tyrosine kinase)
- RAB37 (RAB37, member RAS oncogene family)
- FAM229A (family with sequence similarity 229 member A)
- TSSK3 (testis specific serine kinase 3)
- NPIPB5 (nuclear pore complex interacting protein family member B5)
- CARD8 (caspase recruitment domain family member 8)
- APOA4 (apolipoprotein A4)
- SPDYE9 (speedy/RINGO cell cycle regulator family member E9)
- DOCK8 (dedicator of cytokinesis 8)
